# Abnormal brainstem MRI signal intensity

Organism: Homo sapiens
Source: Human Phenotype Ontology gene annotations

A deviation from normal signal on magnetic resonance imaging (MRI) of the brainstem.

Genes with this phenotype in their diseases (9):
- AIFM1 (apoptosis inducing factor mitochondria associated 1): Leukoencephalopathy-spondyloepimetaphyseal dysplasia syndrome (ORPHA:83629, frequent)
- ETHE1 (ETHE1 persulfide dioxygenase): Ethylmalonic encephalopathy (ORPHA:51188, occasional)
- GTPBP3 (GTP binding protein 3, mitochondrial): Combined oxidative phosphorylation defect type 23 (ORPHA:444013, occasional)
- IARS2 (isoleucyl-tRNA synthetase 2, mitochondrial): Leigh syndrome (ORPHA:506, frequent)
- LAMA2 (laminin subunit alpha 2): Laminin subunit alpha 2-related congenital muscular dystrophy (ORPHA:258, frequent)
- MTRFR (mitochondrial translation release factor in rescue): Combined oxidative phosphorylation defect type 7 (ORPHA:254930, occasional)
- RANBP2 (RAN binding protein 2): Familial acute necrotizing encephalopathy (ORPHA:88619, frequent)
- SCO2 (synthesis of cytochrome C oxidase 2): cardioencephalomyopathy, fatal infantile, due to cytochrome c oxidase deficiency 1 (OMIM:604377, 1/1)
- SLC19A3 (solute carrier family 19 member 3): Infantile spasms-psychomotor retardation-progressive brain atrophy-basal ganglia disease syndrome (ORPHA:263410, frequent)

Further genes annotated to more specific terms (35):
ATP7B, CCM2, FOXRED1, KRIT1, MT-ND1, MT-ND2, MT-ND3, NDUFA1, NDUFA11, NDUFA6, NDUFA9, NDUFAF1, NDUFAF2, NDUFAF3, NDUFAF4, NDUFAF5, NDUFAF8, NDUFB10, NDUFB11, NDUFB3, NDUFB9, NDUFS1, NDUFS2, NDUFS3, NDUFS4,
NDUFS6, NDUFS7, NDUFS8, NDUFV1, NDUFV2, NUBPL, PDCD10, PIK3CA, TIMMDC1, TMEM126B

Identifier: HP:0012747
Parent terms: is a Abnormal brainstem morphology
Child terms with annotated genes: Focal T2 hyperintense brainstem lesion (36); Focal T2 hypointense brainstem lesion (4)
